GO term: positive regulation of monocyte chemotactic protein-1 production
Species: Sus scrofa
Database: Gene Ontology annotations
Description: Any process that activates or increases the frequency, rate, or extent of production of monocyte chemotactic protein-1.
Identifier: GO:0071639
Synonyms: positive regulation of CCL2 production; positive regulation of MCP-1 production
Parent terms: is a positive regulation of chemokine production; is a regulation of monocyte chemotactic protein-1 production
Regulates: positively regulates monocyte chemotactic protein-1 production
Aspect: biological process
Evidence codes: IEA electronic annotation

Genes annotated directly: involved in, IEA (6):
- ADIPOQ (adiponectin, C1Q and collagen domain containing)
- CLEC7A (C-type lectin domain containing 7A)
- OAS1 (2'-5'-oligoadenylate synthetase 1)
- SELENOK (selenoprotein K)
- SYK (spleen associated tyrosine kinase)
- TWIST1 (twist family bHLH transcription factor 1)
